Disease: atrial heart septal defect 8
Species: Homo sapiens
Database: Alliance of Genome Resources disease annotations
Description: An atrial heart septal defect that has material basis in heterozygous mutation in the CITED2 gene on chromosome 6q23.3.
Identifier: DOID:0110113
Synonyms: ASD8; atrial septal defect 8
Parent terms: is a autosomal dominant disease; is a atrial heart septal defect
Evidence codes: IAGP association of genotype and phenotype

Associated genes (1):
- CITED2 (Cbp/p300 interacting transactivator with ED-rich tail 2): implicated, IAGP
